trans-Golgi network
Xenopus laevis, Gene Ontology annotations

The network of interconnected tubular and cisternal structures located within the Golgi apparatus on the side distal to the endoplasmic reticulum, from which secretory vesicles emerge. The trans-Golgi network is important in the later stages of protein secretion where it is thought to play a key role in the sorting and targeting of secreted proteins to the correct destination.

Identifier: GO:0005802
Synonyms: TGN; trans Golgi network
Parent terms: is a Golgi apparatus subcompartment
Child terms with annotated genes: trans-Golgi network membrane (12)
Aspect: cellular component
Evidence codes: IEA electronic annotation; ISS sequence or structural similarity

Genes annotated directly: located in, ISS (9):
azin2.S, clvs1.L, golph3l.L, golph3l.S, klhl20.L, slc39a9.L, slc39a9.S, tbc1d23.S, tmem45b.S

Genes annotated directly: located in, IEA (32):
atp7a.L rab14.S pheta1.L ap1m2.S rab38.L cnst.L marchf9.L rab32.L stx6.L pheta2.L ap1m2.L marchf4.S marchf9.S atp7b.L pheta2.S gga1.L stx10.L rab32.S XB5957062.L gga1.S relch.L XB5873314.L stx6.S c9_10h17orf75.L relch.S
golga1.S golga1.L rab38.S rab29.S ap1m1.S gga3.S cnst.S

Further genes annotated to more specific terms (12):
arfip1.L, slc30a6.S, arfip1.S, aftph.L, slc30a6.L, lgr5.L, arfip2.L, cabp7.S, caln1.S, ndst1.S, cabp7.L, aftph.S
